# hippocampal formation

Organism: Mus musculus
Source: Alliance of Genome Resources curated wild-type expression
Aspect: anatomical structure
Further genes annotated only to more specific terms: 4892

Genes expressed here (78):
- Lsamp (limbic system-associated membrane protein): (TS28, RNA in situ) PMID:24633737; (TS28, knock-in reporter) PMID:24633737; 1 more
- Casp3 (caspase 3): (TS26, immunohistochemistry) PMID:22048155
- Plppr5 (phospholipid phosphatase related 5): (TS28, immunohistochemistry) PMID:35496908
- Trpv4 (transient receptor potential cation channel, subfamily V, member 4): (TS28, RNA in situ) PMID:25637662; (TS27, RNA in situ) PMID:25637662
- Jph4 (junctophilin 4): (TS28, RNA in situ) PMID:14559359
- Mpl (Mpl proto-oncogene, thrombopoietin receptor): (TS28, immunohistochemistry) PMID:20667107
- Ccnd1 (cyclin D1): (TS26, immunohistochemistry) PMID:16627858; (TS25, immunohistochemistry) PMID:16627858; 1 more
- Rtn4rl1 (reticulon 4 receptor-like 1): (TS28, RNA in situ) PMID:14664809
- Pou2f2 (POU domain, class 2, transcription factor 2): (TS28, RNA in situ) PMID:1550677
- Cep295nl (CEP295 N-terminal like): (TS28, RNA in situ) PMID:16985004
- Sorl1 (sortilin-related receptor, LDLR class A repeats-containing): (TS24, RNA in situ) PMID:9726247
- Wdr45 (WD repeat domain 45): (TS25, immunohistochemistry) PMID:34799629; (TS28, immunohistochemistry) PMID:34799629; 1 more
- Fzd9 (frizzled class receptor 9): (TS27, immunohistochemistry) PMID:15939089
- Ccnd2 (cyclin D2): (TS25, immunohistochemistry) PMID:16627858; (TS26, immunohistochemistry) PMID:16627858
- Cnr1 (cannabinoid receptor 1): (TS27, RNA in situ) PMID:18973587
- Gprin1 (G protein-regulated inducer of neurite outgrowth 1): (TS28, RNA in situ) PMID:18729205
- Rxfp3 (relaxin family peptide receptor 3): (TS28, RNA in situ) PMID:15351514
- Drg1 (developmentally regulated GTP binding protein 1): (TS28, RNA in situ) PMID:1280421
- Rdx (radixin): (TS28, RNA in situ) PMID:23229862
- Trp73 (transformation related protein 73): (TS27, immunohistochemistry) PMID:30861578
- Wac (WW domain containing adaptor with coiled-coil): (TS28, immunohistochemistry) PMID:37402055; (TS25, immunohistochemistry) PMID:37402055
- Clstn1 (calsyntenin 1): (TS26, RNA in situ) PMID:11161476
- Matr3 (matrin 3): (TS28, immunohistochemistry) PMID:30194346
- Manf (mesencephalic astrocyte-derived neurotrophic factor): (TS28, RNA in situ) PMID:18718866; (TS27, RNA in situ) PMID:18718866
- Cyfip1 (cytoplasmic FMR1 interacting protein 1): (TS27, RNA in situ) PMID:9756361; (TS28, RNA in situ) PMID:9756361
- Wdr11 (WD repeat domain 11): (TS28, RNA in situ) PMID:20887964
- Jph3 (junctophilin 3): (TS28, RNA in situ) PMID:14559359
- Adgrl1 (adhesion G protein-coupled receptor L1): (TS28, RNA in situ) PMID:38713721; (TS24, RNA in situ) PMID:38713721; 1 more
- Atxn1 (ataxin 1): (TS28, RNA in situ) PMID:8789437
- Hdac2 (histone deacetylase 2): (TS28, immunohistochemistry) PMID:18651664
- Mecp2 (methyl CpG binding protein 2): (TS28, RNA in situ) PMID:15780747
- Gfap (glial fibrillary acidic protein): (TS26, immunohistochemistry) PMID:24915007
- Tenm1 (teneurin transmembrane protein 1): (TS28, RNA in situ) PMID:38713721; (TS27, RNA in situ) PMID:38713721
- Lhx2 (LIM homeobox protein 2): (TS26, RNA in situ) PMID:21060110
- Dmrt2 (doublesex and mab-3 related transcription factor 2): (TS26, RNA in situ) PMID:41630050; (TS28, RNA in situ) PMID:41630050
- Dmrta2 (doublesex and mab-3 related transcription factor like family A2): (TS28, immunohistochemistry) PMID:41630050
- Adgrl3 (adhesion G protein-coupled receptor L3): (TS24, RNA in situ) PMID:38713721; (TS27, RNA in situ) PMID:38713721; 1 more
- Arf3 (ARF GTPase 3): (TS28, immunohistochemistry) PMID:38227057
- Cyp17a1 (cytochrome P450, family 17, subfamily a, polypeptide 1): (TS26, immunohistochemistry) PMID:7588260
- Calu (calumenin): (TS28, RNA in situ) PMID:22178608
- Pdgfa (platelet derived growth factor, alpha): (TS28, RNA in situ) PMID:1986867
- Opcml (opioid binding protein/cell adhesion molecule-like): (TS24, RNA in situ) PMID:34599206
- Rtn4r (reticulon 4 receptor): (TS28, RNA in situ) PMID:14664809
- Rtn4rl2 (reticulon 4 receptor-like 2): (TS28, RNA in situ) PMID:14664809
- Bbx (bobby sox HMG box containing): (TS24, immunohistochemistry) PMID:23852417
- Hopx (HOP homeobox): (TS24, RNA in situ) PMID:15967424
- Mex3a (mex3 RNA binding family member A): (TS26, RNA in situ) PMID:33072742
- Cdh6 (cadherin 6): (TS26, RNA in situ) PMID:12764040
- Med1 (mediator complex subunit 1): (TS26, RNA in situ) PMID:12270043
- Socs7 (suppressor of cytokine signaling 7): (TS28, RNA in situ) PMID:15494444
- Zbtb20 (zinc finger and BTB domain containing 20): (TS27, immunohistochemistry) PMID:11744704; (TS27, RNA in situ) PMID:11744704
- Iglon5 (IgLON family member 5): (TS24, RNA in situ) PMID:34599206
- Synpr (synaptoporin): (TS28, immunohistochemistry) PMID:28346043
- Htr1b (5-hydroxytryptamine (serotonin) receptor 1B): (TS24, RNA in situ) PMID:16824687
- Calb1 (calbindin 1): (TS28, immunohistochemistry) PMID:11683995
- Fgfr1 (fibroblast growth factor receptor 1): (TS24, RNA in situ) PMID:1315677
- Arf1 (ARF GTPase 1): (TS28, immunohistochemistry) PMID:38227057
- Cxcr4 (C-X-C motif chemokine receptor 4): (TS25, RNA in situ) PMID:11983855; (TS27, RNA in situ) PMID:11983855
- Negr1 (neuronal growth regulator 1): (TS24, RNA in situ) PMID:34599206
- Ostf1 (osteoclast stimulating factor 1): (TS28, knock-in reporter) PMID:28936620
- Tenm4 (teneurin transmembrane protein 4): (TS28, RNA in situ) PMID:38713721; (TS24, RNA in situ) PMID:38713721; 1 more
- Wiz (widely-interspaced zinc finger motifs): (TS28, RT-PCR) PMID:9795207
- Mrtfa (myocardin related transcription factor A): (TS28, RNA in situ) PMID:16945101
- Dkk3 (dickkopf WNT signaling pathway inhibitor 3): (TS27, RNA in situ) PMID:15527894; (TS25, RNA in situ) PMID:15527894
- Ntm (neurotrimin): (TS24, RNA in situ) PMID:34599206
- Tenm3 (teneurin transmembrane protein 3): (TS27, RNA in situ) PMID:38713721; (TS28, RNA in situ) PMID:38713721; 1 more
- Adgrl2 (adhesion G protein-coupled receptor L2): (TS28, RNA in situ) PMID:38713721; (TS27, RNA in situ) PMID:38713721; 1 more
- Kit (Kit proto-oncogene receptor tyrosine kinase): (TS28, RNA in situ) PMID:1811937
- Cntn5 (contactin 5): (TS28, RNA in situ) PMID:28346043; (TS28, immunohistochemistry) PMID:28346043
- Tenm2 (teneurin transmembrane protein 2): (TS27, RNA in situ) PMID:38713721; (TS24, RNA in situ) PMID:38713721; 1 more
- Pou6f1 (POU domain, class 6, transcription factor 1): (TS28, RNA in situ) PMID:8463278
- Reln (reelin): (TS28, immunohistochemistry) PMID:41630050
- Htr1a (5-hydroxytryptamine (serotonin) receptor 1A): (TS24, RNA in situ) PMID:16824687
- Rgmb (repulsive guidance molecule family member B): (TS24, RNA in situ) PMID:23457482
- Arf2 (ARF GTPase 2): (TS28, immunohistochemistry) PMID:38227057
- Amigo1 (adhesion molecule with Ig like domain 1): (TS28, RNA in situ) PMID:12629050
- Sox11 (SRY (sex determining region Y)-box 11): (TS24, RNA in situ) PMID:9632656
- Htr1d (5-hydroxytryptamine (serotonin) receptor 1D): (TS24, RNA in situ) PMID:16824687

Identifier: EMAPA:35405
Parent terms: part of telencephalon; part of allocortex
Child terms with annotated genes: dentate gyrus (992); hippocampus (4804); subiculum (78); hippocampal fissure (8); dentate notch (1)
